Organism: Homo sapiens
Source: miEAA, GO Annotations indirect mature

microRNAs (1):
- hsa-miR-186-5p

microRNA set: deoxyhypusine synthase activity (GO:0034038)
